Set: hsd17b6
Organism: Homo sapiens
Source: Harmonizome dataset GeneRIF Biological Term Annotations
Set type: biological term
Association: gene-biological term associations from literature-supported statements describing functions of genes
Measurement: association by literature curation
hydroxysteroid (17-beta) dehydrogenase 6. The protein encoded by this gene has both oxidoreductase and epimerase activities and is involved in androgen catabolism. The oxidoreductase activity can convert 3 alpha-adiol to dihydrotestosterone, while the epimerase activity can convert androsterone to epi-androsterone. Both reactions use NAD+ as the preferred cofactor. This gene is a member of the retinol dehydrogenase family. [provided by RefSeq, Aug 2013] (NCBI Entrez Gene Database, 8630)

Genes (6):
- CYP17A1 (cytochrome P450 family 17 subfamily A member 1)
- HSD17B6 (hydroxysteroid 17-beta dehydrogenase 6)
- CYP11A1 (cytochrome P450 family 11 subfamily A member 1)
- SRD5A2 (steroid 5 alpha-reductase 2)
- AKR1C3 (aldo-keto reductase family 1 member C3)
- HSD3B2 (hydroxy-delta-5-steroid dehydrogenase, 3 beta- and steroid delta-isomerase 2)
